# GOBP_LYSOSOMAL_MEMBRANE_ORGANIZATION

Organism: Homo sapiens
Source: MSigDB 2026.2.Hs, GO biological process

lysosomal membrane organization

Members (19):
CHMP2A SPG11 CHMP6 OSBPL11 CHMP1B ARF5 OSBPL9 ATP10B CHMP2B RUFY4 CHMP3 CHMP4A CHMP4B CHMP5 OSBPL10 ZFYVE26 CHMP4C CHMP7 CHMP1A

Exact source: GO:0097212
